Organism: Bos taurus
Source: Gene Ontology annotations
Aspect: molecular function
Evidence codes: IBA biological aspect of ancestor; IEA electronic annotation; ISS sequence or structural similarity

Genes annotated directly (4):
- CD248 (CD248 molecule): enables, IBA; IEA
- SMOC1 (SPARC related modular calcium binding 1): enables, IEA; IBA
- THSD1 (thrombospondin type 1 domain containing 1): enables, ISS
- DMP1: enables, IBA

Genes annotated directly: enables, IEA (11):
- ADAMTS15 (ADAM metallopeptidase with thrombospondin type 1 motif 15)
- ADAMTS5 (ADAM metallopeptidase with thrombospondin type 1 motif 5)
- ADGRG1 (adhesion G protein-coupled receptor G1)
- BGN (biglycan)
- DCN (decorin)
- ELN (elastin)
- FBLN2 (fibulin 2)
- OLFML2A (olfactomedin like 2A)
- OLFML2B (olfactomedin like 2B)
- SSC5D (scavenger receptor cysteine rich family member with 5 domains)
- THBS1 (thrombospondin 1)

Further genes annotated to more specific terms (20):
- LTBP1 (latent transforming growth factor beta binding protein 1)
- LTBP2 (latent transforming growth factor beta binding protein 2)
- LGALS1 (galectin 1)
- AMBP (alpha-1-microglobulin/bikunin precursor)
- AGRN (agrin)
- DAG1 (dystroglycan 1)
- GPC1 (glypican 1)
- ADAMTSL2 (ADAMTS like 2)
- CHADL (chondroadherin like)
- TNXB (tenascin XB)
- CTSS (cathepsin S)
- TINAGL1 (tubulointerstitial nephritis antigen like 1)
- ITGB1 (integrin subunit beta 1)
- NID1 (nidogen 1)
- RPSA (ribosomal protein SA)
- PXDN (peroxidasin)
- SHH (sonic hedgehog signaling molecule)
- PLEKHA2 (pleckstrin homology domain containing A2)
- ACHE (acetylcholinesterase)
- ADGRG6 (adhesion G protein-coupled receptor G6)

GO term: extracellular matrix binding
Binding to a component of the extracellular matrix.
Identifier: GO:0050840
Synonyms: extracellular matrix constituent binding
Parent terms: is a binding
Child terms with annotated genes: laminin binding (16); microfibril binding (3); collagen fibril binding (4)
